microRNA set: negative regulation of transforming growth factor beta receptor signaling pathway (GO:0030512)
Species: Mus musculus
Database: miEAA, GO Annotations indirect mature

microRNAs (192):
mmu-miR-149-5p mmu-miR-34a-5p mmu-miR-5121 mmu-miR-453 mmu-miR-381-3p mmu-miR-190a-5p mmu-miR-129-1-3p mmu-miR-1896 mmu-miR-743b-3p mmu-miR-3470a mmu-miR-384-5p mmu-miR-181b-5p mmu-miR-340-5p mmu-miR-590-3p mmu-miR-466a-5p mmu-miR-686 mmu-miR-21a-5p mmu-miR-138-5p mmu-miR-342-3p mmu-miR-146b-5p mmu-miR-449b mmu-miR-434-3p mmu-miR-27a-5p mmu-miR-466m-3p mmu-miR-1306-3p
mmu-miR-297b-5p mmu-miR-3092-3p mmu-miR-1199-5p mmu-miR-410-3p mmu-miR-136-5p mmu-miR-5135 mmu-miR-20b-5p mmu-miR-3059-5p mmu-miR-22-3p mmu-miR-155-5p mmu-miR-217-5p mmu-miR-674-5p mmu-miR-3076-3p mmu-miR-34b-5p mmu-miR-141-3p mmu-miR-362-3p mmu-miR-466k mmu-miR-329-3p mmu-miR-449a-5p mmu-miR-5107-5p mmu-miR-30a-5p mmu-miR-378b mmu-miR-34c-5p mmu-miR-467f mmu-miR-1198-5p
mmu-miR-384-3p mmu-miR-335-3p mmu-miR-324-5p mmu-miR-3064-5p mmu-miR-465b-5p mmu-miR-206-3p mmu-miR-297b-3p mmu-miR-362-5p mmu-miR-764-3p mmu-miR-15a-5p mmu-miR-350-3p mmu-miR-377-3p mmu-miR-501-5p mmu-miR-804 mmu-miR-122-5p mmu-miR-466a-3p mmu-miR-466p-5p mmu-miR-3572-3p mmu-miR-26a-5p mmu-miR-126a-3p mmu-miR-1981-5p mmu-miR-1192 mmu-miR-467h mmu-miR-203-3p mmu-miR-1195
mmu-miR-3069-3p mmu-miR-29a-3p mmu-miR-425-5p mmu-miR-1187 mmu-miR-3084-3p mmu-miR-709 mmu-miR-27a-3p mmu-miR-677-5p mmu-miR-1927 mmu-miR-1894-5p mmu-miR-1932 mmu-miR-98-5p mmu-miR-3064-3p mmu-miR-378a-3p mmu-miR-17-5p mmu-miR-200a-3p mmu-miR-3470b mmu-miR-467b-5p mmu-miR-665-3p mmu-miR-5127 mmu-miR-466e-3p mmu-miR-27b-3p mmu-miR-743a-3p mmu-miR-876-5p mmu-miR-150-5p
mmu-miR-500-3p mmu-miR-301b-3p mmu-miR-218-5p mmu-miR-29b-3p mmu-miR-10a-5p mmu-miR-3970 mmu-miR-3069-5p mmu-miR-5110 mmu-miR-466l-5p mmu-miR-133a-3p mmu-miR-199a-5p mmu-miR-124-3p mmu-miR-541-5p mmu-miR-466i-3p mmu-miR-126a-5p mmu-miR-30b-5p mmu-miR-501-3p mmu-miR-421-3p mmu-miR-3072-3p mmu-miR-465c-5p mmu-miR-223-3p mmu-miR-466g mmu-miR-5134-5p mmu-miR-466i-5p mmu-miR-3473d
mmu-miR-24-3p mmu-miR-344e-3p mmu-miR-1897-5p mmu-miR-3095-3p mmu-miR-370-3p mmu-miR-144-3p mmu-miR-204-5p mmu-miR-1971 mmu-miR-202-5p mmu-miR-9-5p mmu-miR-30c-5p mmu-miR-324-3p mmu-miR-450a-5p mmu-miR-146a-5p mmu-miR-467e-5p mmu-miR-687 mmu-miR-30d-5p mmu-miR-1969 mmu-miR-148a-3p mmu-miR-298-5p mmu-miR-466e-5p mmu-miR-511-3p mmu-miR-466l-3p mmu-miR-466f-3p mmu-miR-20a-5p
mmu-miR-706 mmu-miR-466n-3p mmu-miR-664-3p mmu-miR-543-3p mmu-miR-1930-5p mmu-miR-449c-5p mmu-miR-466d-3p mmu-miR-129-2-3p mmu-miR-466d-5p mmu-let-7b-5p mmu-miR-758-3p mmu-miR-467g mmu-miR-195a-5p mmu-miR-681 mmu-miR-672-5p mmu-miR-669m-3p mmu-miR-3066-5p mmu-miR-290a-3p mmu-miR-3087-3p mmu-miR-29c-3p mmu-miR-466o-3p mmu-miR-129-5p mmu-miR-30e-5p mmu-miR-106a-5p mmu-miR-465a-5p
mmu-miR-297a-5p mmu-miR-877-3p mmu-miR-3065-5p mmu-miR-539-3p mmu-miR-344d-3p mmu-miR-10b-5p mmu-miR-3099-3p mmu-miR-3085-3p mmu-miR-181a-5p mmu-miR-7b-5p mmu-miR-3967 mmu-miR-3089-5p mmu-miR-297c-5p mmu-miR-495-3p mmu-miR-669f-3p mmu-miR-19b-3p mmu-miR-3108-5p
